# GO0046686 response to cadmium ion

Organism: Homo sapiens
Source: miEAA, miRWalk GO mature

microRNAs (54):
hsa-let-7d-5p hsa-miR-1-3p hsa-miR-101-3p hsa-miR-103a-3p hsa-miR-106a-5p hsa-miR-106b-5p hsa-miR-10a-5p hsa-miR-122-5p hsa-miR-1226-3p hsa-miR-124-3p hsa-miR-125b-5p hsa-miR-128-3p hsa-miR-130b-3p hsa-miR-141-3p hsa-miR-148a-3p hsa-miR-148b-3p hsa-miR-155-5p hsa-miR-16-5p hsa-miR-17-5p hsa-miR-186-5p hsa-miR-18a-5p hsa-miR-192-5p hsa-miR-193b-3p hsa-miR-199a-3p hsa-miR-200a-3p
hsa-miR-204-5p hsa-miR-20a-5p hsa-miR-21-5p hsa-miR-214-3p hsa-miR-215-5p hsa-miR-218-5p hsa-miR-221-3p hsa-miR-24-3p hsa-miR-26b-5p hsa-miR-27a-3p hsa-miR-27b-3p hsa-miR-29a-3p hsa-miR-29c-3p hsa-miR-30a-5p hsa-miR-31-5p hsa-miR-32-5p hsa-miR-331-3p hsa-miR-34a-5p hsa-miR-374b-5p hsa-miR-423-3p hsa-miR-484 hsa-miR-532-3p hsa-miR-590-3p hsa-miR-615-3p hsa-miR-663a
hsa-miR-7-5p hsa-miR-744-5p hsa-miR-92a-3p hsa-miR-93-5p
